Organism: Mus musculus
Source: Alliance of Genome Resources disease annotations
Evidence codes: IEA electronic annotation; TAS traceable author statement

Associated genes (13):
- hph1 (hyperphenylalaninemia 1): implicated, TAS (hph1) PMID:3360305; TAS (hph1) PMID:15144277
- Psph (phosphoserine phosphatase): marker via orthology, IEA based on Psph (Rno)
- Hnf1a (HNF1 homeobox A): implicated, TAS (Hnf1a<tm1Mya>) PMID:8598044
- G6pdx (glucose-6-phosphate dehydrogenase X-linked): marker via orthology, IEA based on G6pd (Rno)
- Cat (catalase): marker via orthology, IEA based on Cat (Rno)
- Pts (6-pyruvoyl-tetrahydropterin synthase): implicated via orthology, IEA based on PTS (Hsa)
- Nefh (neurofilament, heavy polypeptide): marker via orthology, IEA based on Nefh (Rno)
- Dnajc12 (DnaJ heat shock protein family (Hsp40) member C12): implicated via orthology, IEA based on DNAJC12 (Hsa)
- Qdpr (quinoid dihydropteridine reductase): implicated via orthology, IEA based on QDPR (Hsa)
- Duox2 (dual oxidase 2): implicated via orthology, IEA based on bli-3 (Cel)
- Pah (phenylalanine hydroxylase): implicated, TAS (Pah<enu2>) PMID:9119379; TAS (Pah<em1Coha>) PMID:33051130; TAS (Pah<enu3>) PMID:8375656; 2 more | implicated via orthology, IEA based on Hn (Dme), PAH (Hsa), pah-1 (Cel)
- Duox1 (dual oxidase 1): implicated via orthology, IEA based on bli-3 (Cel)
- G6pd2 (glucose-6-phosphate dehydrogenase 2): marker via orthology, IEA based on G6pd (Rno)

Shown not to apply (1):
- Pah : not implicated, TAS PMID:10767173; TAS (Pah<enu1>) PMID:9119379

Further genes annotated to more specific terms (2):
Gch1, Pcbd1

Disease: phenylketonuria
An amino acid metabolic disorder that is characterized by a mutation in the gene for the hepatic enzyme phenylalanine hydroxylase (PAH), rendering it nonfunctional.
Identifier: DOID:9281
Synonyms: atypical phenylketonuria; atypical PKU; BH4 deficiency; classical phenylketonuria; Folling's disease; Folling Disease
Parent terms: is a Metabolic Brain Diseases, Inborn; is a amino acid metabolic disorder
Child terms with annotated genes: BH4-deficient hyperphenylalaninemia C (1); BH4-deficient hyperphenylalaninemia D (1); BH4-deficient hyperphenylalaninemia A (1); BH4-deficient hyperphenylalaninemia B (1)
